Organism: Homo sapiens
Source: MSigDB 2026.2.Hs, GO biological process

Members (89):
ABL1, ADCY10, ADNP, ALCAM, ANAPC2, APOE, ARHGAP4, AUTS2, BMPR2, C9orf72, CDH1, CDH2, CDK5, CDKL3, CDKL5, CLASP2, CTTN, CXCL12, CYFIP1, DCLK1, DIP2B, DISC1, DNM2, DSCAM, EDN1,
EDN2, EDN3, EDNRA, GDI1, GOLGA4, GSK3B, ISLR, ISLR2, JUP, KIAA0319, L1CAM, LIMK1, MACF1, MAG, MAP1B, MAP2, MAP3K13, MAPT, MEGF8, MT3, NLGN3, NRCAM, NRP1, NRP2, NTN1,
OLFM1, PAFAH1B1, PAK1, PLXNA3, PLXNA4, POU4F2, PPP3CB, PTPRS, RAB21, RNF6, RTN4, RTN4R, RUFY3, SEMA3A, SEMA3F, SEMA3G, SEMA5A, SEMA5B, SEMA6C, SEMA6D, SEMA7A, SHTN1, SIN3A, SLC9A6, SLIT1,
SLIT2, SLIT3, SMURF1, SSNA1, TRIM46, TRPC5, TRPV2, TWF2, ULK1, ULK2, USP9X, VEGFA, VIM, ZFYVE27

Gene set: GOBP_AXON_EXTENSION
axon extension
Exact source: GO:0048675
